# wing blade

Organism: Drosophila melanogaster
Source: FlyEnrichr library Anatomy GeneRIF Predicted zscore
Set type: genes predicted for the term from their co-expression with genes already linked to it

Genes (14):
Brd, ci, Doc1, Doc2, Doc3, en, hpo, Inx2, Inx3, neur, Septin5, shg, Su(H), wg
